MSci, NZ CRC, 2+ Samples, >Median QUAL
Homo sapiens, Enrichr library Enrichr Users Contributed Lists 2020

Set type: gene lists contributed by users
Resource: https://maayanlab.cloud/Enrichr

Genes (43):
DDX41, PPP2R1A, PHF23, PPWD1, SHISA5, ATP6V0A2, FASN, HDAC1, KRAS, DPP3, ISYNA1, GMDS, HUWE1, CYP3A5, PUF60, EXOSC10, PGD, XPO1, SMARCA4, CARM1, PKM, GOT1, LCMT1, AMFR, EPB41L2,
CASP7, CTR9, PMM2, DPM1, SOX9, TP53, PHYH, AOC1, POLR3H, ERGIC2, IDUA, G6PD, SMARCC2, MARK2, KDM6A, DDX52, COA6, PMVK
